Relations of Homo sapiens FSCN3 in MSigDB transcription factor motif sets, through Pathway Commons

FSCN3 has its expression controlled by PPARA; VDR.